Relations of Homo sapiens LINC01194 in curated interaction databases, through Pathway Commons

LINC01194 interacts with CTNNB1 (BioGRID) [PMID 14612521]; HNRNPL (BioGRID) [PMID 28611215]; TP53 (BioGRID) [PMID 14612521].